lens subluxation
Homo sapiens, Rat Genome Database disease ontology annotations

Incomplete rupture of the zonule with the displaced lens remaining behind the pupil. In dislocation, or complete rupture, the lens is displaced forward into the anterior chamber or backward into the vitreous body. When congenital, this condition is known as ECTOPIA LENTIS.

Identifier: DOID:11364
Synonyms: lens dislocation; Lens Dislocation and Subluxation; Lens Dislocations; lens subluxations; subluxation of lens
Parent terms: is a lens disease
Child terms with annotated genes: Ectopia Lentis (8)
Evidence codes: IAGP association of genotype and phenotype

Genes annotated directly (4):
- ADAMTSL4 (ADAMTS like 4): IAGP from ClinVar PMID:24802351
- TFAP2A (transcription factor AP-2 alpha): IAGP from ClinVar PMID:25741868
- CBS (cystathionine beta-synthase): IAGP from ClinVar PMID:11553052; IAGP from ClinVar PMID:25741868
- FBN1 (fibrillin 1): IAGP from ClinVar PMID:10486319; IAGP from ClinVar PMID:10533071; IAGP from ClinVar PMID:17253931; 1 more

Further genes annotated to more specific terms (6):
- ASPH (aspartate beta-hydroxylase)
- LTBP2 (latent transforming growth factor beta binding protein 2)
- LRP2 (LDL receptor related protein 2)
- HSPG2 (heparan sulfate proteoglycan 2)
- ADAMTS17 (ADAM metallopeptidase with thrombospondin type 1 motif 17)
- SOS1 (SOS Ras/Rac guanine nucleotide exchange factor 1)
